positive regulation of epithelial cell migration
Homo sapiens, Harmonizome dataset GO Biological Process Annotations 2025

Any process that activates or increases the frequency, rate or extent of epithelial cell migration. (Gene Ontology, GO_0010634)

Link: http://amigo.geneontology.org/amigo/term/GO:0010634
Set type: biological process
Association: gene-biological process associations from curated gene annotations
Measurement: association by literature curation

Genes (37):
- ADAM9 (ADAM metallopeptidase domain 9)
- ARF6 (ARF GTPase 6)
- BMPR2 (bone morphogenetic protein receptor type 2)
- CAPN7 (calpain 7)
- CLASP1 (cytoplasmic linker associated protein 1)
- CLASP2 (cytoplasmic linker associated protein 2)
- CTSH (cathepsin H)
- DOCK1 (dedicator of cytokinesis 1)
- DOCK5 (dedicator of cytokinesis 5)
- ENPP2 (ectonucleotide pyrophosphatase/phosphodiesterase 2)
- EPB41L4B (erythrocyte membrane protein band 4.1 like 4B)
- FGF10 (fibroblast growth factor 10)
- FGF7 (fibroblast growth factor 7)
- GLIPR2 (GLI pathogenesis related 2)
- HDAC6 (histone deacetylase 6)
- HIF1A (hypoxia inducible factor 1 subunit alpha)
- IFNG (interferon gamma)
- INSL3 (insulin like 3)
- IQSEC1 (IQ motif and Sec7 domain ArfGEF 1)
- MAP4K4 (mitogen-activated protein kinase kinase kinase kinase 4)
- MAPRE2 (microtubule associated protein RP/EB family member 2)
- MMP9 (matrix metallopeptidase 9)
- MTOR (mechanistic target of rapamycin kinase)
- PFN1 (profilin 1)
- PLCG1 (phospholipase C gamma 1)
- PLCG2 (phospholipase C gamma 2)
- PPM1F (protein phosphatase, Mg2+/Mn2+ dependent 1F)
- PRKCE (protein kinase C epsilon)
- PTK2 (protein tyrosine kinase 2)
- RAB11A (RAB11A, member RAS oncogene family)
- RAB25 (RAB25, member RAS oncogene family)
- RREB1 (ras responsive element binding protein 1)
- RTN4 (reticulon 4)
- SOX9 (SRY-box transcription factor 9)
- SRC (SRC proto-oncogene, non-receptor tyrosine kinase)
- TGFB2 (transforming growth factor beta 2)
- VIL1 (villin 1)
